# THAL-SNS-032

Organism: Homo sapiens
Source: DGIdb

Targets (4):
- CDK1 (cyclin dependent kinase 1): inhibitor; GuideToPharmacology
- CDK2 (cyclin dependent kinase 2): inhibitor; GuideToPharmacology
- CDK7 (cyclin dependent kinase 7): inhibitor; GuideToPharmacology
- CDK9 (cyclin dependent kinase 9): inhibitor; GuideToPharmacology
